GO term: kinase activity
Species: Saccharomyces cerevisiae S288C
Database: Gene Ontology annotations
Description: Catalysis of the transfer of a phosphate group, usually from ATP, to a substrate molecule.
Identifier: GO:0016301
Synonyms: phosphokinase activity
Parent terms: is a transferase activity, transferring phosphorus-containing groups
Child terms with annotated genes: lipid kinase activity (11); NAD+ kinase activity (2); acetylglutamate kinase activity (1); adenylylsulfate kinase activity (1); choline kinase activity (2); dephospho-CoA kinase activity (2); dolichol kinase activity (1); ethanolamine kinase activity (2); glycerol kinase activity (1); glycerone kinase activity (2); hydroxyethylthiazole kinase activity (1); mevalonate kinase activity (1); pantothenate kinase activity (1); phosphoglycerate kinase activity (1); phosphomevalonate kinase activity (1); protein kinase activity (135); shikimate kinase activity (1); pyridoxal kinase activity (2); riboflavin kinase activity (1); hydroxymethylpyrimidine kinase activity (3); phosphomethylpyrimidine kinase activity (3); polyphosphate kinase activity (4); carbohydrate kinase activity (17); amino acid kinase activity (4); nucleobase-containing compound kinase activity (16); NADH kinase activity (3); gluconokinase activity (1); ribosylnicotinamide kinase activity (1); triokinase activity (2); nicotinate riboside kinase activity (1); inositol phosphate kinase activity (4)
Aspect: molecular function
Evidence codes: IDA direct assay; IEA electronic annotation; ISS sequence or structural similarity

Genes annotated directly (3):
- CLA4 (serine/threonine protein kinase CLA4): enables, IDA (has input CDC10; has input CDC11; has input CDC3) PMID:14993234
- COQ8 (protein kinase COQ8): enables, IDA PMID:27499294
- YFH7 (Yfh7p): enables, ISS PMID:18004758

Genes annotated directly: enables, IEA (27):
- ADO1 (adenosine kinase)
- ARG82 (inositol polyphosphate multikinase)
- DAS2 (putative uridine kinase DAS2)
- GAL1 (galactokinase)
- GAL3 (transcriptional regulator GAL3)
- GUT1 (glycerol kinase)
- KCS1 (inositol polyphosphate kinase KCS1)
- LCB4 (sphinganine kinase LCB4)
- LCB5 (sphinganine kinase LCB5)
- LSB6 (1-phosphatidylinositol 4-kinase LSB6)
- MEC1 (protein kinase MEC1)
- MPA43 (Mpa43p)
- NRK1 (ribosylnicotinamide kinase)
- PIK1 (1-phosphatidylinositol 4-kinase)
- POS5 (NADH kinase)
- PRO1 (glutamate 5-kinase)
- RBK1 (putative ribokinase)
- STT4 (1-phosphatidylinositol 4-kinase STT4)
- TEL1 (DNA-binding protein kinase TEL1)
- TOR1 (phosphatidylinositol kinase-related protein kinase TOR1)
- TOR2 (phosphatidylinositol kinase-related protein kinase TOR2)
- URK1 (uridine kinase URK1)
- VPS34 (phosphatidylinositol 3-kinase VPS34)
- XKS1 (xylulokinase)
- YDR109C (putative phosphotransferase)
- YDR248C (gluconokinase)
- YHR033W (putative glutamate 5-kinase)

Further genes annotated to more specific terms (186):
ADK1, ADK2, AKL1, ALK1, ALK2, ARG56, ARK1, ARO1, ATG1, BCK1, BUB1, BUD16, BUD17, BUD32, CAB1, CAB4, CAB5, CAF120, CAK1, CBK1, CDC15, CDC28, CDC5, CDC7, CDC8,
CHK1, CKA1, CKA2, CKI1, CLP1, CMK1, CMK2, CTK1, DAK1, DAK2, DBF2, DBF20, DGK1, DUN1, EKI1, ELM1, EMI2, ENV7, ERG12, ERG8, FAB1, FAP7, FBP26, FMN1, FMP48,
FMP52, FPK1, FRK1, FUS3, GAL83, GCN2, GIN4, GLK1, GRC3, GUK1, HAL5, HOG1, HOM3, HRK1, HRR25, HSL1, HXK1, HXK2, IKS1, IME2, IPK1, IPL1, IRE1, ISR1, KCC4,
KDX1, KIC1, KIN1, KIN2, KIN28, KIN3, KIN4, KIN82, KKQ8, KNS1, KSP1, KSS1, MCK1, MEK1, MET14, MKK1, MKK2, MPS1, MRE11, MRK1, MSS4, NGK1, NNK1, NPR1, PBS2,
PFK1, PFK2, PFK26, PFK27, PGK1, PHO85, PKC1, PKH1, PKH2, PKH3, PKP1, PKP2, PRK1, PRR1, PRR2, PSK1, PSK2, PTK1, PTK2, RAD50, RAD53, RCK1, RCK2, RIM11, RIM15,
RIO1, RIO2, RTK1, SAK1, SAT4, SCH9, SEC59, SGV1, SIP1, SIP2, SKG3, SKM1, SKS1, SKY1, SLN1, SLT2, SMK1, SNF1, SNF4, SPS1, SSK2, SSK22, SSN3, STE11, STE20,
STE7, SWE1, TDA1, THI20, THI21, THI22, THI6, THR1, TOS3, TPK1, TPK2, TPK3, TPP1, TRL1, URA6, UTR1, VHS1, VIP1, VPS15, VTC2, VTC3, VTC4, VTC5, YAK1, YCK1,
YCK2, YCK3, YEF1, YGK3, YLR345W, YNK1, YPD1, YPK1, YPK2, YPK3, YPL150W
